Set: Other nonmalignant breast conditions
Species: Homo sapiens
Database: Enrichr library PheWeb 2019
Set type: genes mapped to variants associated with a trait
Resource: http://pheweb.sph.umich.edu/

Genes (29):
- C10orf90 (chromosome 10 open reading frame 90)
- GRHPR (glyoxylate and hydroxypyruvate reductase)
- FAT4 (FAT atypical cadherin 4)
- ZCCHC7 (zinc finger CCHC-type containing 7)
- WNT5A (Wnt family member 5A)
- ITGA4 (integrin subunit alpha 4)
- PADI4 (peptidyl arginine deiminase 4)
- AC112693.2
- SEPTIN14 (septin 14)
- DIS3L2 (DIS3 like 3'-5' exoribonuclease 2)
- NRXN3 (neurexin 3)
- TENM3 (teneurin transmembrane protein 3)
- LDLRAD3 (low density lipoprotein receptor class A domain containing 3)
- TRIM66 (tripartite motif containing 66)
- CELF4 (CUGBP Elav-like family member 4)
- NGRN (neugrin, neurite outgrowth associated)
- KCNA6 (potassium voltage-gated channel subfamily A member 6)
- SPMIP7 (sperm microtubule inner protein 7)
- USP38 (ubiquitin specific peptidase 38)
- INPP4B (inositol polyphosphate-4-phosphatase type II B)
- RWDD4 (RWD domain containing 4)
- CELF2 (CUGBP Elav-like family member 2)
- GPC5 (glypican 5)
- BASP1 (brain abundant membrane attached signal protein 1)
- KIF21A (kinesin family member 21A)
- EIF3H (eukaryotic translation initiation factor 3 subunit H)
- STK33 (serine/threonine kinase 33)
- SUMF1 (sulfatase modifying factor 1)
- GALNT8 (polypeptide N-acetylgalactosaminyltransferase 8)
